Set: Autoimmune lymphoproliferative syndrome
Species: Homo sapiens
Database: Enrichr library Rare Diseases AutoRIF ARCHS4 Predictions
Set type: genes associated with a disease
Resource: https://amp.pharm.mssm.edu/geneshot/

Genes (200):
ADAM8, ADCY7, ADGRE5, ADORA2A, AKNA, AOAH, AP5B1, APBB1IP, APOBR, ARAP1, ARHGAP25, ARHGAP27, ARHGAP30, ARHGAP4, ARHGAP45, ARHGAP9, ARHGEF1, ARID5A, ARPC1B, ARRB2, BCL3, CARD11, CARMIL2, CCDC88B, CCR5,
CD3E, CD4, CD48, CD53, CDC42SE1, CHST11, CORO1A, CORO7, CRTC2, CSF2RB, CSK, CTSS, CYBA, CYTH1, CYTH4, CYTIP, DEF6, DENND1C, DENND4B, DHX58, DOCK2, DOCK8, DUSP2, EFHD2, EHBP1L1,
EHD1, ELF4, ELL, EML3, ETS1, FBRS, FERMT3, FGR, FMNL1, GAK, GBP2, GMIP, GNAI2, GPR132, GPSM3, GRK2, GRK6, HCK, HCLS1, HELZ2, HLA-A, HLA-B, HLA-DRB1, HLA-E, IFI16,
IKZF1, IL10RA, IL16, IL17RA, IL4R, IRF1, IRF5, IRF7, IRF9, ISG20, ITGAL, ITGAX, JAK3, KLF13, LAPTM5, LCP1, LCP2, LGALS9, LILRB1, LILRB2, LILRB3, LITAF, LPXN, LRCH4, LSP1,
LYN, MAN2B1, MGAT1, MOB3A, MX2, MYO1F, MYO1G, MYO9B, NADK, NBEAL2, NCF1, NCF1B, NCF1C, NCF2, NCKAP1L, NFKB1, NFKB2, NFKBIE, NINJ1, NLRC5, NOD2, OAS2, OGFR, OSCAR, PARP10,
PARP12, PARP14, PARVG, PIK3AP1, PIK3CD, PIK3R5, PILRA, PIM3, PLCB2, PLEKHO2, PPM1M, PPP1R18, PRKCD, PSD4, PTK2B, PTPN6, PTPRC, RAC2, RAPGEF1, RASAL3, RASSF5, RELB, RHOG, RIN3, RNF19B,
RPS6KA1, RUNX3, SASH3, SBNO2, SELPLG, SH3BP1, SHKBP1, SIGLEC9, SIPA1, SLAMF1, SLC15A3, SMAP2, SOCS1, SPI1, SQOR, STAT5A, STAT5B, STAT6, STK40, STX11, STXBP2, SUN2, TAGAP, TAP1, TCIRG1,
TEP1, TFEB, TGFB1, THEMIS2, TLR2, TMC6, TMC8, TNFAIP2, TNFAIP8, TNFRSF14, TNFRSF1B, TNIP1, TRAF1, TRIM22, TRIM25, TYK2, TYMP, UBALD2, UNC93B1, VASP, VAV1, WAS, WIPF1, ZC3H12A, ZNFX1
